Organism: Drosophila melanogaster
Source: Alliance of Genome Resources curated wild-type expression

Genes expressed here (2):
- ple (pale): (adult stage, in situ reporter) PMID:36095217
- Vmat (Vesicular monoamine transporter): (adult stage, in situ reporter) PMID:32314735

Further genes annotated to more specific terms (16):
- CG17646 (uncharacterized protein)
- Oamb (Octopamine receptor in mushroom bodies)
- oc (ocelliless)
- 5-HT1B (5-hydroxytryptamine (serotonin) receptor 1B)
- CtsL1 (Cathepsin L1)
- fz2 (frizzled 2)
- Ets96B (Ets96B)
- AstA-R1 (Allatostatin A receptor 1)
- IP3K2 (Inositol 1,4,5-triphosphate kinase 2)
- Septin4 (Septin 4)
- kra (krasavietz)
- dnc (dunce)
- DAT (Dopamine transporter)
- Ddc (Dopa decarboxylase)
- fru (fruitless)
- amn (amnesiac)

Structure: adult dopaminergic neuron
Any dopaminergic neuron of the adult.
Identifier: FBbt:00058206
Parent terms: is a dopaminergic neuron; is a adult aminergic neuron
Child terms with annotated genes: dorso-lateral dopaminergic neuron (1); adult dopaminergic neuron of gnathal ganglion (2); adult dopaminergic neuron of ventral nerve cord (1); adult dopaminergic mushroom body input neuron (9); dopaminergic PAL neuron (6); dopaminergic PPM1 neuron (5); dopaminergic PPM2 neuron (5); dopaminergic PPM3 neuron (4); dopaminergic PPL1 neuron (8); dopaminergic PPL2ab neuron (5); dopaminergic PPL2c neuron (3); adult lateral accessory lobe-posterior slope-protocerebral bridge neuron (1)
